RNA exonuclease activity
Candidozyma auris, Gene Ontology annotations

Catalysis of the sequential cleavage of mononucleotides from a free 5' or 3' terminus of an RNA molecule.

Identifier: GO:0004532
Synonyms: exoribonuclease activity
Parent terms: is a exonuclease activity; is a RNA nuclease activity
Child terms with annotated genes: RNA exonuclease activity, producing 5'-phosphomonoesters (3); 5'-hydroxyl dinucleotide hydrolase activity (1)
Aspect: molecular function
Evidence codes: IEA electronic annotation

Genes annotated directly (3):
- B9J08_003915: enables, IEA
- B9J08_003795: contributes to, IEA
- B9J08_003876: enables, IEA

Further genes annotated to more specific terms (4):
- B9J08_002299
- B9J08_002661
- B9J08_002888
- B9J08_000933
